Organism: Homo sapiens
Source: Enrichr library BioPlex 2017
Set type: proteins that physically interact with the named protein or belong to its complex
Resource: http://bioplex.hms.harvard.edu/

Genes (24):
ANKRD13B, ATP2A3, CLTCL1, DCUN1D5, GNAI1, GNAI2, GNAO1, GNAT2, GNB1, GNB2, GNB4, GNG10, GNG11, GNG4, GNG5, GNG7, GPSM1, NDC1, PCP2, RAP1GAP, RGS12, RGS14, RIC8A, TMEM222

Set: GNAI3
